Organism: Sus scrofa
Source: Gene Ontology annotations
Aspect: molecular function
Evidence codes: IBA biological aspect of ancestor; IEA electronic annotation

Genes annotated directly (2):
- NTMT1: enables, IEA; IBA
- NTMT2: enables, IBA

GO term: N-terminal protein N-methyltransferase activity
Catalysis of the transfer of a methyl group from S-adenosyl-L-methionine (AdoMet) to the alpha-amino group of the N-terminal amino or imino acid residue of a protein substrate. For example, yeast Tae1p and mammalian family member METTL11A preferentially modify the N-terminal residue of substrates with the N-terminal sequence X-Pro-Lys, where X can be Pro, Ala, or Ser.
Identifier: GO:0071885
Parent terms: is a protein methyltransferase activity; is a S-adenosylmethionine-dependent methyltransferase activity
